microRNA set: negative regulation of fibroblast growth factor receptor signaling pathway involved in neural plate anterior/posterior pattern formation (GO:2000314)
Species: Homo sapiens
Database: miEAA, GO Annotations indirect mature

microRNAs (1):
hsa-miR-484
